Organism: Homo sapiens
Source: Enrichr library PanglaoDB Augmented 2021
Set type: marker genes of a cell type
Resource: https://panglaodb.se/

Genes (114):
- AADAC (arylacetamide deacetylase)
- AADACP1 (arylacetamide deacetylase pseudogene 1)
- ABCC3 (ATP binding cassette subfamily C member 3)
- ACE2 (angiotensin converting enzyme 2)
- ADH1C (alcohol dehydrogenase 1C (class I), gamma polypeptide)
- AGR2 (anterior gradient 2, protein disulphide isomerase family member)
- AGR3 (anterior gradient 3, protein disulphide isomerase family member)
- AKR1B10 (aldo-keto reductase family 1 member B10)
- ALDH3A1 (aldehyde dehydrogenase 3 family member A1)
- ANXA10 (annexin A10)
- ANXA4 (annexin A4)
- APOBEC1 (apolipoprotein B mRNA editing enzyme catalytic subunit 1)
- ARL14 (ARF like GTPase 14)
- ATP8B1 (ATPase phospholipid transporting 8B1)
- B3GNT3 (UDP-GlcNAc:betaGal beta-1,3-N-acetylglucosaminyltransferase 3)
- BTC (betacellulin)
- C1orf116 (chromosome 1 open reading frame 116)
- C1orf210 (chromosome 1 open reading frame 210)
- C9orf152 (chromosome 9 open reading frame 152)
- CAPN8 (calpain 8)
- CBLC (Cbl proto-oncogene C)
- CCL15-CCL14 (CCL15-CCL14 readthrough (NMD candidate))
- CEACAM5 (CEA cell adhesion molecule 5)
- CEACAM6 (CEA cell adhesion molecule 6)
- CEACAM7 (CEA cell adhesion molecule 7)
- CFB (complement factor B)
- CLDN18 (claudin 18)
- CLDN2 (claudin 2)
- CLDN3 (claudin 3)
- CLDN4 (claudin 4)
- CLPS (colipase)
- CLRN3 (clarin 3)
- CTSE (cathepsin E)
- CYP2C18 (cytochrome P450 family 2 subfamily C member 18)
- DMBT1 (deleted in malignant brain tumors 1)
- DUOX2 (dual oxidase 2)
- DUOXA2 (dual oxidase maturation factor 2)
- EHF (ETS homologous factor)
- ELF3 (E74 like ETS transcription factor 3)
- EPS8L3 (EPS8 signaling adaptor L3)
- FAM3D (FAM3 metabolism regulating signaling molecule D)
- FOXA1 (forkhead box A1)
- FOXQ1 (forkhead box Q1)
- FUT3 (fucosyltransferase 3 (Lewis blood group))
- FXYD3 (FXYD domain containing ion transport regulator 3)
- GCNT3 (glucosaminyl (N-acetyl) transferase 3, mucin type)
- GKN1 (gastrokine 1)
- GKN2 (gastrokine 2)
- GPR39 (G protein-coupled receptor 39)
- GPRC5A (G protein-coupled receptor class C group 5 member A)
- GPX2 (glutathione peroxidase 2)
- GSTA1 (glutathione S-transferase alpha 1)
- GSTA2 (glutathione S-transferase alpha 2)
- HMGCS2 (3-hydroxy-3-methylglutaryl-CoA synthase 2)
- HNF4A (hepatocyte nuclear factor 4 alpha)
- IHH (Indian hedgehog signaling molecule)
- IL22RA1 (interleukin 22 receptor subunit alpha 1)
- IL33 (interleukin 33)
- ITGB6 (integrin subunit beta 6)
- KPNA7 (karyopherin subunit alpha 7)
- KRT19 (keratin 19)
- KRT20 (keratin 20)
- KRT8 (keratin 8)
- LAD1 (ladinin 1)
- LAMB3 (laminin subunit beta 3)
- LGALS2 (galectin 2)
- LGALS4 (galectin 4)
- LIPH (lipase H)
- LRRC31 (leucine rich repeat containing 31)
- MALL (mal, T cell differentiation protein like)
- MISP (mitotic spindle positioning)
- MLPH (melanophilin)
- MOGAT2 (monoacylglycerol O-acyltransferase 2)
- MS4A8 (membrane spanning 4-domains A8)
- MUC1 (mucin 1, cell surface associated)
- MUC13 (mucin 13, cell surface associated)
- MUC2 (mucin 2, oligomeric mucus/gel-forming)
- MUC5AC (mucin 5AC, oligomeric mucus/gel-forming)
- PGC (progastricsin)
- PIGR (polymeric immunoglobulin receptor)
- PLA2G1B (phospholipase A2 group IB)
- PPP1R14D (protein phosphatase 1 regulatory inhibitor subunit 14D)
- PRR15 (proline rich 15)
- PRR15L (proline rich 15 like)
- PSCA (prostate stem cell antigen)
- PTGR1 (prostaglandin reductase 1)
- PTPRH (protein tyrosine phosphatase receptor type H)
- RNF186 (ring finger protein 186)
- S100A14 (S100 calcium binding protein A14)
- SACK1E (scaffolding CK1 anchoring protein E)
- SCNN1A (sodium channel epithelial 1 subunit alpha)
- SLC13A2 (solute carrier family 13 member 2)
- SLC44A3 (solute carrier family 44 member 3)
- SLC44A4 (solute carrier family 44 member 4)
- SLC5A1 (solute carrier family 5 member 1)
- SMIM22 (small integral membrane protein 22)
- SPINK1 (serine peptidase inhibitor Kazal type 1)
- SULT1C2 (sulfotransferase family 1C member 2)
- TFF1 (trefoil factor 1)
- TFF2 (trefoil factor 2)
- TFF3 (trefoil factor 3)
- TM4SF1 (transmembrane 4 L six family member 1)
- TM4SF4 (transmembrane 4 L six family member 4)
- TM4SF5 (transmembrane 4 L six family member 5)
- TMEM184A (transmembrane protein 184A)
- TMPRSS2 (transmembrane serine protease 2)
- TRIM31 (tripartite motif containing 31)
- TSPAN1 (tetraspanin 1)
- TSPAN8 (tetraspanin 8)
- UGT1A10 (UDP glucuronosyltransferase family 1 member A10)
- UGT1A6 (UDP glucuronosyltransferase family 1 member A6)
- UGT1A8 (UDP glucuronosyltransferase family 1 member A8)
- UGT2A3 (UDP glucuronosyltransferase family 2 member A3)
- XDH (xanthine dehydrogenase)

Set: Foveolar Cells
